Pertussis toxin-insensitive CCR5 Signaling in Macrophage Homo sapiens h Ccr5Pathway
Homo sapiens, Enrichr library BioCarta 2016

Set type: genes taking part in a curated pathway
Resource: http://cgap.nci.nih.gov/Pathways/BioCarta_Pathways

Genes (9):
CCL4 CXCL12 PLCG1 CXCR4 CCR5 CCL2 GNAQ JUN FOS
